KCNG4 (Homo sapiens): relations recorded in MSigDB transcription factor motif sets

KCNG4 has its expression controlled by ESRRA; SF1; TFAP4.